# Anterior uveitis

Organism: Homo sapiens
Source: Human Phenotype Ontology gene annotations

Inflammation of the uveal tract in which the primary site of inflammation is the anterior chamber.

Genes with this phenotype in their diseases (8):
- HLA-DRB1 (major histocompatibility complex, class II, DR beta 1): Systemic-onset juvenile idiopathic arthritis (ORPHA:85414, occasional)
- IKBKG (inhibitor of nuclear factor kappa B kinase regulatory subunit gamma): autoinflammatory disease, X-linked (OMIM:301081, 3/7)
- HLA-B (major histocompatibility complex, class I, B): ankylosing spondylitis 1 (OMIM:106300)
- IL6 (interleukin 6): Systemic-onset juvenile idiopathic arthritis (ORPHA:85414, occasional)
- MIF (macrophage migration inhibitory factor): Systemic-onset juvenile idiopathic arthritis (ORPHA:85414, occasional)
- VCAN (versican): Wagner disease (ORPHA:898, very rare)
- LACC1 (laccase domain multifunctional purine nucleosidase 1): Systemic-onset juvenile idiopathic arthritis (ORPHA:85414, occasional)
- TNFAIP3 (TNF alpha induced protein 3): autoinflammatory syndrome, familial, Behcet-like 1 (OMIM:616744, 3/11)

Further genes annotated to more specific terms (11):
IL2RA PTPN2 STUB1 IL2RB PTPN22 AIRE CD247 FAS ANKRD55 STAT4 NOD2

Identifier: HP:0012122
Parent terms: is a Uveitis
Child terms with annotated genes: Iridocyclitis (12)
